Set: Large Intestine-transit Amplifying Cell Of Large Intestine
Species: Homo sapiens
Database: Enrichr library Tabula Sapiens
Set type: marker genes of a cell type
Resource: https://tabula-sapiens-portal.ds.czbiohub.org/

Genes (100):
- RPL37A (ribosomal protein L37a)
- RPS9 (ribosomal protein S9)
- MT-CO1 (mitochondrially encoded cytochrome c oxidase I)
- B2M (beta-2-microglobulin)
- RPL23A (ribosomal protein L23a)
- RPS5 (ribosomal protein S5)
- FAU (FAU ubiquitin like and ribosomal protein S30 fusion)
- FOS (Fos proto-oncogene, AP-1 transcription factor subunit)
- RPL36 (ribosomal protein L36)
- RPL7A (ribosomal protein L7a)
- RPL11 (ribosomal protein L11)
- RPL28 (ribosomal protein L28)
- RPS7 (ribosomal protein S7)
- RPS21 (ribosomal protein S21)
- RPL18 (ribosomal protein L18)
- RPS13 (ribosomal protein S13)
- RPS23 (ribosomal protein S23)
- RPL3 (ribosomal protein L3)
- KRT8 (keratin 8)
- RPL12 (ribosomal protein L12)
- RPS11 (ribosomal protein S11)
- MT-CYB (mitochondrially encoded cytochrome b)
- EEF1A1 (eukaryotic translation elongation factor 1 alpha 1)
- MT-ND4 (mitochondrially encoded NADH dehydrogenase 4)
- RPS27 (ribosomal protein S27)
- COX4I1 (cytochrome c oxidase subunit 4I1)
- LGALS4 (galectin 4)
- RPL6 (ribosomal protein L6)
- RPS26 (ribosomal protein S26)
- MT-ND1 (mitochondrially encoded NADH dehydrogenase 1)
- RPS2 (ribosomal protein S2)
- CLDN3 (claudin 3)
- RPL10A (ribosomal protein L10a)
- RPS14 (ribosomal protein S14)
- RPS29 (ribosomal protein S29)
- RPSA (ribosomal protein SA)
- RPL34 (ribosomal protein L34)
- RPL37 (ribosomal protein L37)
- RACK1 (receptor for activated C kinase 1)
- RPS4X (ribosomal protein S4 X-linked)
- RPL9 (ribosomal protein L9)
- RPL27A (ribosomal protein L27a)
- JUN (Jun proto-oncogene, AP-1 transcription factor subunit)
- TPT1 (tumor protein, translationally-controlled 1)
- MT-ATP6 (mitochondrially encoded ATP synthase 6)
- RPS6 (ribosomal protein S6)
- EEF1B2 (eukaryotic translation elongation factor 1 beta 2)
- TUBA1B (tubulin alpha 1b)
- RPL8 (ribosomal protein L8)
- RPS27A (ribosomal protein S27a)
- RPS28 (ribosomal protein S28)
- RPS15 (ribosomal protein S15)
- PPIA (peptidylprolyl isomerase A)
- RPS19 (ribosomal protein S19)
- FTL (ferritin light chain)
- RPL13A (ribosomal protein L13a)
- LGALS3 (galectin 3)
- RPL32 (ribosomal protein L32)
- RPL39 (ribosomal protein L39)
- MT-ND2 (mitochondrially encoded NADH dehydrogenase 2)
- RPL35 (ribosomal protein L35)
- RPL41 (ribosomal protein L41)
- RPL30 (ribosomal protein L30)
- NACA (nascent polypeptide associated complex subunit alpha)
- ACTG1 (actin gamma 1)
- RPL18A (ribosomal protein L18a)
- RPL14 (ribosomal protein L14)
- RPL5 (ribosomal protein L5)
- RPS24 (ribosomal protein S24)
- RPLP0 (ribosomal protein lateral stalk subunit P0)
- RPS8 (ribosomal protein S8)
- RPL29 (ribosomal protein L29)
- RPS3A (ribosomal protein S3A)
- TMSB10 (thymosin beta 10)
- MT-ND3 (mitochondrially encoded NADH dehydrogenase 3)
- RPL26 (ribosomal protein L26)
- RPL19 (ribosomal protein L19)
- TMSB4X (thymosin beta 4 X-linked)
- RPL35A (ribosomal protein L35a)
- MT-CO2 (mitochondrially encoded cytochrome c oxidase II)
- HSP90AA1 (heat shock protein 90 alpha family class A member 1)
- RPS18 (ribosomal protein S18)
- RPLP2 (ribosomal protein lateral stalk subunit P2)
- COXFA4L3 (cytochrome c oxidase associated subunit FA4L3)
- RPS25 (ribosomal protein S25)
- MT-CO3 (mitochondrially encoded cytochrome c oxidase III)
- RPS3 (ribosomal protein S3)
- RPL15 (ribosomal protein L15)
- RPS20 (ribosomal protein S20)
- RPL21 (ribosomal protein L21)
- S100A6 (S100 calcium binding protein A6)
- RPS15A (ribosomal protein S15a)
- RPS16 (ribosomal protein S16)
- FTH1 (ferritin heavy chain 1)
- PTMA (prothymosin alpha)
- CLDN4 (claudin 4)
- RPLP1 (ribosomal protein lateral stalk subunit P1)
- GAPDH (glyceraldehyde-3-phosphate dehydrogenase)
- PIGR (polymeric immunoglobulin receptor)
- PHGR1 (proline, histidine and glycine rich 1)
